# dilated cardiomyopathy 1BB

Organism: Xenopus tropicalis
Source: Alliance of Genome Resources disease annotations
Evidence codes: IEA electronic annotation

A dilated cardiomyopathy that has material basis in mutation the DSG2 gene on chromosome 18q12.1.

Associated genes (1):
- dsg2 (desmoglein 2): implicated via orthology, IEA based on DSG2 (Hsa)

Identifier: DOID:0110458
Synonyms: CMD1BB; familial isolated dilated cardiomyopathy
Parent terms: is a monogenic disease; is a dilated cardiomyopathy
